Organism: Drosophila melanogaster
Source: FlyBase phenotype annotations (phenotypic class, or the anatomical structure affected)

Genes whose perturbation gives this phenotype (7):
- drk (downstream of receptor kinase): drk<unspecified> PMID:9056779
- Egfr (Epidermal growth factor receptor): Egfr<f6> PMID:9056779
- pnt (pointed): pnt<07825Δ78> PMID:9056779
- Ras85D (Ras oncogene at 85D): Ras85D<e2F> PMID:9056779
- rho (rhomboid): rho<hs.PSt> PMID:9056779; rho<6> PMID:8608867; rho<6> PMID:9056779
- Sos (Son of sevenless): Sos<unspecified> PMID:9056779
- spi (spitz): spi<unspecified> PMID:9056779

Phenotype: abdominal 5 ventral monoscolopidial chordotonal organ vch1
Any abdominal ventral monoscolopidial chordotonal organ vch1 (FBbt:00002904) that is part of some abdominal segment 5 (FBbt:00000026).
Identifier: FBbt:00002909
Parent terms: is a abdominal ventral monoscolopidial chordotonal organ vch1; part of larval abdominal segment 5
